Curated Gene Ontology annotations of one organism
Evidence codes: IDA direct assay; ISS sequence or structural similarity

response to antibiotic (biological process, GO:0046677)
- Q44057 (Aminoglycoside N(6')-acetyltransferase type 1): involved in, IDA PMID:8257129

aminoglycoside 6'-N-acetyltransferase activity (molecular function, GO:0047663)
- Q44057: enables, IDA PMID:8257129

cytoplasm (cellular component, GO:0005737)
- gyrB (DNA gyrase subunit B): located in, ISS

Organism: Acinetobacter haemolyticus
